Organism: Homo sapiens
Source: Harmonizome dataset GO Biological Process Annotations 2015
Set type: biological process

Genes (83):
ATM, BRCA1, CASP2, CDK2, CDK5R1, CDKN1A, CDKN1B, COP1, CRADD, CRLF3, DAB2IP, FAP, GATA6, GML, GTSE1, HMGA2, ID2, INSM1, MDM2, MED25, MUC1, MYBBP1A, MYOG, PIDD1, PKD2,
PML, PRKACA, PSMA1, PSMA2, PSMA3, PSMA4, PSMA5, PSMA6, PSMA7, PSMA8, PSMB1, PSMB10, PSMB11, PSMB2, PSMB3, PSMB4, PSMB5, PSMB6, PSMB7, PSMB8, PSMB9, PSMC1, PSMC2, PSMC3, PSMC4,
PSMC5, PSMC6, PSMD1, PSMD10, PSMD11, PSMD12, PSMD13, PSMD14, PSMD2, PSMD3, PSMD4, PSMD5, PSMD6, PSMD7, PSMD8, PSMD9, PSME1, PSME2, PSME3, PSME4, PSMF1, RGCC, RNF112, RPS27A, RRP8,
SOX4, TGFB1, TP53, TRIAP1, UBA52, UBB, UBC, UHRF2

Gene set: positive regulation of cell cycle arrest
Any process that increases the rate, frequency, or extent of cell cycle arrest, the process in which the cell cycle is halted during one of the normal phases. (Gene Ontology, GO_0071158)
Link: http://amigo.geneontology.org/amigo/term/GO:0071158
